Compound: PD218844
Species: Homo sapiens
Database: Probes & Drugs

Targets (5):
- MEN1 (menin 1): biochemical pActivity 5.55
- KMT2A (lysine methyltransferase 2A): biochemical pActivity 5.55
- TIMM10 (translocase of inner mitochondrial membrane 10): biochemical pActivity 5.13
- TIMM23 (translocase of inner mitochondrial membrane 23): biochemical pActivity 5.25
- ABCG2 (ATP binding cassette subfamily G member 2 (JR blood group)): cellular pActivity 5.88
